# NEDD8 conjugating enzyme activity

Organism: Macaca mulatta
Source: Gene Ontology annotations
Aspect: molecular function
Evidence codes: IEA electronic annotation

Isoenergetic transfer of NEDD8 from one protein to another via the reaction X-NEDD8 + Y = Y-NEDD8 + X, where both the X-NEDD8 and Y-NEDD8 linkages are thioester bonds between the C-terminal amino acid of NEDD8 and a sulfhydryl side group of a cysteine residue.

Genes annotated directly (2):
- UBE2F (ubiquitin conjugating enzyme E2 F (putative)): enables, IEA
- UBE2M (ubiquitin conjugating enzyme E2 M): enables, IEA

Identifier: GO:0061654
Parent terms: is a NEDD8 transferase activity; is a ubiquitin-like protein conjugating enzyme activity
